Organism: Homo sapiens
Source: ChEA3 tissue library, skin
Content: genes co-expressed with the factor in samples of this tissue

Co-expressed genes (300):
RP11-143H17.1, RP11-290P14.2, DNAJA1P6, FTHL18P, ZNF572, MTND4LP9, PHB1P14, KRT19P3, AC010522.1, RP11-361A23.2, RP11-10L12.2, NOXRED1, CTBP2P3, RP11-651J20.1, ZNF17, RPL23AP35, BNIP3P16, RP11-592H6.3, RP11-573M3.3, NUP210P3, ACTL6A, AC092106.1, RP11-724O16.1, TEX38, CYCSP26,
AC007228.8, ACTG1P20, ACTC1, RP11-712C19.1, POLR1B, OR2B6, SVIL2P, HNRNPA1P36, AP000721.4, OR7E2P, EEF1DP7, RP11-510N19.2, ZNF473, GPR61, THAP9, C9orf153, PRPF38AP1, RPEP1, RP11-449H3.2, HIGD1AP17, MED27, NUP37, RP11-329A14.1, AC016700.4, DDO,
HMGN2P25, RP1-152L7.5, RAD51AP1P1, RNF8, NECAP1, MAPK6P2, ZSCAN21, NOP16, PAK1IP1, RP11-501C14.7, PRUNE1P1, C2orf42, RPL7AP23, POPDC3, GPN3, RP11-401G5.1, NAT10, ABHD17AP5, RP11-578F21.9, EEF1AKMT1, RPSAP59, RSL1D1, RPS4XP16, RAN, CEACAMP7,
SUMO2P8, TIMM17A, CTD-2552B11.3, DHPS, SF3A3, AC080002.1, AC092066.6, TOP3BP1, RPF2, UMPS, EIPR1, CCT5, AC006116.22, AC009303.3, PSMC6, RP11-621H8.1, B9D2, ASIP, AC006116.14, TRPC4, RP11-511H9.3, AC073325.2, KBTBD6, SSR3, HNRNPA1L2,
GEMIN5, RP11-299A16.1, MON1A, UTP11, OR7E5P, DNAAF5, C1GALT1C1L, SPMIP3, GCNA, SVOPL, RP3-329A5.1, VMA21, MRPL50, HSPD1P15, TRIAP1, THNSL1, INTS13, ZNF736P1Y, ELP6, TAS2R64P, DCAF13, ABCE1, TRMT10C, INTS2, ANKRD20A17P,
G3BP1, SLC18A1, PGAM1P12, ISL2, PUDP, EIF3M, RP11-203I2.2, PRDX3, RP11-74E24.2, CNN2P7, AIMP2, MSTO2P, TAF9, RBMXP2, FAR1P1, WDR89, NUDCD1, DRG1, MAD2L1BP, YWHAEP4, RP11-411G2.1, CTD-3193K9.1, NOAZFP, SSBP1, AGPAT5,
RP11-37O16.8, TPI1P1, INTS5, WDR12, RP11-611O2.2, PSENEN, AKR1E2, VPS45, MPHOSPH6, RAVER2, H4C15, GPHN, CTD-2381F24.1, RFC2, EIF4A1P12, IMMP2L, HMGB3P24, PCNAP4, KANSL2, RPL7AP31, FAM90A25P, TIMM8BP1, SRPRB, MRPS27, TBCE,
MTREX, KLHL11, KIF20A, DDX31, PTCD2, RP11-274M17.1, IFNA20P, MRPL39, KCTD9P6, SARNP, RP11-652G5.2, MRPL36, CCT8, NQO1, MORN2, OR7E91P, POLD2P1, CTC-457E21.4, SLC25A38, ZFYVE9P1, SNRPGP17, TRMT11, DHRS11, CH17-264B6.3, ZNF252P,
BEX3, RP11-30B1.1, RP11-201K10.3, RP11-520P18.1, PLRG1, MRPL9, AC068533.7, PTPRR, PSMD11, PMPCB, TMEM167A, PRDX1, TMEM41B, FAM90A26, LINC02881, PITX2, GRPEL1, CTC-436P18.5, NIFKP2, GTF2H2B, ERGIC2, KIAA1586, SNAPC5, SF3B3, CTD-2342I9.1,
UTP6, MYNN, PHF5AP1, PRRT3, RP11-124L9.6, CYP4Z1, GDF9, LHX4, RP11-45J1.1, GCNT1P3, CCT7, TRIML2, CDC123, GTF2E1, RANBP17, DHX32, OR1E1, SUPT3H, TOMM5, MTND1P36, PCOTH, RP3-344J20.1, ZBTB8OSP1, SEPHS1P4, WDR3,
ADSL, RBBP4P1, WDR75, OSGEPL1, LAS1L, TXNRD3, ANXA2P2, WASF4P, ZSCAN32, TCP1, POLR1C, AC107983.4, ZGPAT, ATG7, NUDT2, TPI1, ACOT9, CBLL1, RP11-544A12.5, AC019097.7, PSMA1, RP11-18B3.2, MRPL3, HAUS1, CTB-152G17.5,
AL022578.1, AAAS, RPL7P21, FRG1, PRSS54, SKIC3, SF3B5, LACTB2, CTC-563A5.4, BCAT1, RARS1, FAUP1, EIF3H, GPN1, FARSB, RBBP7, BEND3P1, ZNF518B, RP11-474G23.1, FOSL1P1, SLC71A1, CLP1, MRPS10, PARS2, CCDC51

Transcription factor: ZNF485 (zinc finger protein 485)
